# PMC6547541-13059 2019 1713 MOESM2 ESM.xlsx-PageRank DN-Unnamed 88

Organism: Homo sapiens
Source: Enrichr library Rummagene signatures
Set type: gene sets mined from supplementary tables of open-access papers
Resource: https://rummagene.com/

Labelled down (25):
- TCF3 (transcription factor 3)
- VTN (vitronectin)
- RAB27A (RAB27A, member RAS oncogene family)
- WWC1 (WW and C2 domain containing 1)
- YAP1 (Yes1 associated transcriptional regulator)
- TARBP2 (TARBP2 subunit of RISC loading complex)
- ZBTB7A (zinc finger and BTB domain containing 7A)
- STK16 (serine/threonine kinase 16)
- UBAP2 (ubiquitin associated protein 2)
- STAT1 (signal transducer and activator of transcription 1)
- ZFHX3 (zinc finger homeobox 3)
- MED12 (mediator complex subunit 12)
- TICAM1 (TIR domain containing adaptor molecule 1)
- TFE3 (transcription factor binding to IGHM enhancer 3)
- NR2F2 (nuclear receptor subfamily 2 group F member 2)
- MRTFA (myocardin related transcription factor A)
- ZNF710 (zinc finger protein 710)
- MET (MET proto-oncogene, receptor tyrosine kinase)
- BUD23 (BUD23 rRNA methyltransferase and ribosome maturation factor)
- TRADD (TNFRSF1A associated via death domain)
- RTF1 (RTF1 homolog, Paf1/RNA polymerase II complex component)
- TNFSF13 (TNF superfamily member 13)
- NOSTRIN (nitric oxide synthase trafficking)
- ZNF598 (zinc finger protein 598, E3 ubiquitin ligase)
- RUVBL2 (RuvB like AAA ATPase 2)

Study: PMC6547541
